Pathway: BIOCARTA_PS1_PATHWAY
Species: Rattus norvegicus
Database: MSigDB C2, Enrichment Map gene sets
Note: members projected from human orthologs

Genes (13):
Adam17, Apc, Axin1, Btrc, Ctnnb1, Dll1, Dvl1, Fzd1, Gsk3b, Hnf1a, Notch1, Psen1, Wnt1
